GOBP_PROTEIN_LOCALIZATION_TO_CYTOSKELETON
Homo sapiens, MSigDB 2026.2.Hs, GO biological process

protein localization to cytoskeleton

Exact source: GO:0044380

Members (64):
ABHD17A, ABHD17B, ABHD17C, ABL1, ANKS4B, APC, BBS4, BICD1, C2CD3, CCDC14, CEP131, CEP192, CEP250, CEP350, CEP72, CEP78, CEP83, CHAMP1, CRIPT, CSNK1D, CTTNBP2NL, DCTN2, DIAPH1, DISC1, FILIP1,
FILIP1L, GAS2L1, GAS2L2, GOLGB1, GSK3B, HNRNPU, HOOK3, KIAA0753, KIF20B, KLHL21, LRRC45, LUZP1, MAP1A, MAPRE1, MAPRE2, MAPRE3, MARK4, MID1, MID2, NSFL1C, NUDCD3, NUMA1, NUP62, PARD6A, PCM1,
PIBF1, PPP1R9B, RAB11A, RAB11FIP3, SACK1D, SACK1H, SNX10, SPAG5, STIL, STK3, TRIM69, TTBK2, UBXN2B, USH1C
